Structure: ABplaaaap
Species: Caenorhabditis elegans
Database: Alliance of Genome Resources curated wild-type expression
Description: embryonic cell
Identifier: WBbt:0006625
Parent terms: is a embryonic cell

Genes expressed here (5):
- pes-1 (Forkhead box protein pes-1): (Nematoda Life Stage, in situ reporter) PMID:8162851
- hlh-2 (Helix-loop-helix protein hlh-2): (Nematoda Life Stage, immunohistochemistry) PMID:9187144
- egl-18 (Putative transcription factor egl-18): (Nematoda Life Stage, in situ reporter) PMID:11532911
- elt-6 (Transcription factor elt-6): (Nematoda Life Stage, in situ reporter) PMID:11532911
- ten-1 (EGF-like domain-containing protein;Teneurin-1;Tox-GHH domain-containing protein): (Nematoda Life Stage, in situ reporter) PMID:15936327
